tolnaftate
Homo sapiens, DSigDB

Evidence: text mining of abstracts

Genes named with it (1):
- DDR2 (discoidin domain receptor tyrosine kinase 2): PMID 22561958, 20435959, 24204151, 24009842, 24402784, 24553009
